Norman-Roberts syndrome
Xenopus laevis, Alliance of Genome Resources disease annotations

A lissencephaly that has material basis in homozygous mutation in the gene encoding reelin (RELN) on chromosome 7q22.

Identifier: DOID:0060902
Synonyms: LIS2; lissencephaly 2; lissencephaly 2 (Norman-Roberts type); lissencephaly syndrome, Norman-Roberts type; Norman-Roberts lissencephaly syndrome
Parent terms: is a lissencephaly; is a autosomal recessive disease; is a syndrome
Evidence codes: IEA electronic annotation

Associated genes (1):
- reln.L (reelin L homeolog): implicated via orthology, IEA based on RELN (Hsa)
